# RNA polymerase I upstream activating factor complex

Organism: Candida albicans SC5314
Source: Gene Ontology annotations
Aspect: cellular component
Evidence codes: IBA biological aspect of ancestor

A complex required for the transcription of rDNA by RNA polymerase I. In yeast the complex consists of Rrrn5p, Rrn9p, Rrn10p, histones H3 and H4, and Uaf30p.

Genes annotated directly (2):
- CAALFM_C701400CA (uncharacterized protein): part of, IBA
- CAALFM_CR04310CA (uncharacterized protein): part of, IBA

Identifier: GO:0000500
Synonyms: RNA polymerase I upstream activation factor complex; UAF
Parent terms: is a RNA polymerase I transcription regulator complex
